# Hnf1a (HNF1 homeobox A)

Organism: Rattus norvegicus
Source: TFLink, small- and large-scale evidence

Targets (6):
Igf1, Gc, Sult2a6, Afp, Gjb1, Ddc
